Organism: Homo sapiens
Source: GTRD 20.06 (part 3 of 7)
Method: at least one ChIP-seq meta-cluster of the factor in the promoter, -1000 to +100 bp from the transcription start site

Bound genes, continued:
ENSG00000227110, ENSG00000227118, ENSG00000227133, ENSG00000227141, ENSG00000227195, ENSG00000227198, ENSG00000227203, ENSG00000227243, ENSG00000227245, ENSG00000227313, ENSG00000227398, ENSG00000227416, ENSG00000227425, ENSG00000227482, ENSG00000227491, ENSG00000227492, ENSG00000227508, ENSG00000227540, ENSG00000227589, ENSG00000227616, ENSG00000227702, ENSG00000227742, ENSG00000227775, ENSG00000227790, ENSG00000227799,
ENSG00000227803, ENSG00000227832, ENSG00000227842, ENSG00000227864, ENSG00000227907, ENSG00000227911, ENSG00000227919, ENSG00000227938, ENSG00000227946, ENSG00000227968, ENSG00000228015, ENSG00000228043, ENSG00000228044, ENSG00000228056, ENSG00000228082, ENSG00000228146, ENSG00000228161, ENSG00000228175, ENSG00000228238, ENSG00000228242, ENSG00000228259, ENSG00000228265, ENSG00000228283, ENSG00000228288, ENSG00000228292,
ENSG00000228293, ENSG00000228323, ENSG00000228327, ENSG00000228350, ENSG00000228372, ENSG00000228393, ENSG00000228404, ENSG00000228432, ENSG00000228480, ENSG00000228481, ENSG00000228507, ENSG00000228551, ENSG00000228601, ENSG00000228616, ENSG00000228620, ENSG00000228624, ENSG00000228657, ENSG00000228663, ENSG00000228665, ENSG00000228674, ENSG00000228702, ENSG00000228704, ENSG00000228776, ENSG00000228791, ENSG00000228801,
ENSG00000228816, ENSG00000228817, ENSG00000228829, ENSG00000228839, ENSG00000228917, ENSG00000228933, ENSG00000228956, ENSG00000228958, ENSG00000229016, ENSG00000229023, ENSG00000229036, ENSG00000229046, ENSG00000229048, ENSG00000229081, ENSG00000229182, ENSG00000229204, ENSG00000229241, ENSG00000229259, ENSG00000229291, ENSG00000229299, ENSG00000229332, ENSG00000229338, ENSG00000229358, ENSG00000229365, ENSG00000229367,
ENSG00000229386, ENSG00000229388, ENSG00000229390, ENSG00000229407, ENSG00000229492, ENSG00000229497, ENSG00000229498, ENSG00000229532, ENSG00000229539, ENSG00000229582, ENSG00000229658, ENSG00000229666, ENSG00000229672, ENSG00000229704, ENSG00000229766, ENSG00000229782, ENSG00000229785, ENSG00000229862, ENSG00000229926, ENSG00000229931, ENSG00000229948, ENSG00000229970, ENSG00000229982, ENSG00000230021, ENSG00000230026,
ENSG00000230084, ENSG00000230091, ENSG00000230092, ENSG00000230098, ENSG00000230104, ENSG00000230118, ENSG00000230140, ENSG00000230160, ENSG00000230185, ENSG00000230187, ENSG00000230212, ENSG00000230216, ENSG00000230244, ENSG00000230258, ENSG00000230294, ENSG00000230295, ENSG00000230323, ENSG00000230337, ENSG00000230343, ENSG00000230400, ENSG00000230415, ENSG00000230418, ENSG00000230485, ENSG00000230530, ENSG00000230555,
ENSG00000230558, ENSG00000230570, ENSG00000230612, ENSG00000230626, ENSG00000230658, ENSG00000230661, ENSG00000230665, ENSG00000230690, ENSG00000230695, ENSG00000230821, ENSG00000230866, ENSG00000230899, ENSG00000230910, ENSG00000230929, ENSG00000231082, ENSG00000231086, ENSG00000231150, ENSG00000231160, ENSG00000231170, ENSG00000231207, ENSG00000231211, ENSG00000231222, ENSG00000231294, ENSG00000231304, ENSG00000231334,
ENSG00000231392, ENSG00000231395, ENSG00000231424, ENSG00000231441, ENSG00000231480, ENSG00000231525, ENSG00000231529, ENSG00000231561, ENSG00000231585, ENSG00000231588, ENSG00000231643, ENSG00000231648, ENSG00000231703, ENSG00000231726, ENSG00000231739, ENSG00000231744, ENSG00000231764, ENSG00000231793, ENSG00000231802, ENSG00000231808, ENSG00000231840, ENSG00000231856, ENSG00000231884, ENSG00000231909, ENSG00000231916,
ENSG00000231920, ENSG00000231991, ENSG00000232022, ENSG00000232027, ENSG00000232044, ENSG00000232057, ENSG00000232065, ENSG00000232081, ENSG00000232098, ENSG00000232104, ENSG00000232135, ENSG00000232136, ENSG00000232202, ENSG00000232218, ENSG00000232242, ENSG00000232298, ENSG00000232332, ENSG00000232350, ENSG00000232354, ENSG00000232370, ENSG00000232375, ENSG00000232445, ENSG00000232446, ENSG00000232480, ENSG00000232515,
ENSG00000232518, ENSG00000232546, ENSG00000232599, ENSG00000232605, ENSG00000232646, ENSG00000232702, ENSG00000232718, ENSG00000232824, ENSG00000232855, ENSG00000232857, ENSG00000232873, ENSG00000232909, ENSG00000232912, ENSG00000232943, ENSG00000232947, ENSG00000232979, ENSG00000233007, ENSG00000233008, ENSG00000233036, ENSG00000233063, ENSG00000233073, ENSG00000233108, ENSG00000233162, ENSG00000233183, ENSG00000233189,
ENSG00000233213, ENSG00000233225, ENSG00000233246, ENSG00000233268, ENSG00000233304, ENSG00000233307, ENSG00000233419, ENSG00000233457, ENSG00000233487, ENSG00000233509, ENSG00000233531, ENSG00000233542, ENSG00000233547, ENSG00000233639, ENSG00000233672, ENSG00000233711, ENSG00000233720, ENSG00000233723, ENSG00000233727, ENSG00000233766, ENSG00000233797, ENSG00000233806, ENSG00000233825, ENSG00000233829, ENSG00000233836,
ENSG00000233840, ENSG00000233870, ENSG00000233871, ENSG00000233915, ENSG00000233918, ENSG00000233937, ENSG00000234008, ENSG00000234076, ENSG00000234102, ENSG00000234177, ENSG00000234233, ENSG00000234261, ENSG00000234279, ENSG00000234282, ENSG00000234311, ENSG00000234332, ENSG00000234336, ENSG00000234350, ENSG00000234419, ENSG00000234457, ENSG00000234476, ENSG00000234478, ENSG00000234509, ENSG00000234515, ENSG00000234556,
ENSG00000234569, ENSG00000234571, ENSG00000234595, ENSG00000234636, ENSG00000234680, ENSG00000234688, ENSG00000234689, ENSG00000234690, ENSG00000234695, ENSG00000234761, ENSG00000234770, ENSG00000234773, ENSG00000234896, ENSG00000234927, ENSG00000234961, ENSG00000235010, ENSG00000235020, ENSG00000235035, ENSG00000235050, ENSG00000235084, ENSG00000235121, ENSG00000235151, ENSG00000235159, ENSG00000235189, ENSG00000235214,
ENSG00000235237, ENSG00000235262, ENSG00000235280, ENSG00000235282, ENSG00000235303, ENSG00000235354, ENSG00000235361, ENSG00000235371, ENSG00000235416, ENSG00000235493, ENSG00000235497, ENSG00000235522, ENSG00000235586, ENSG00000235610, ENSG00000235647, ENSG00000235655, ENSG00000235663, ENSG00000235672, ENSG00000235738, ENSG00000235748, ENSG00000235790, ENSG00000235808, ENSG00000235848, ENSG00000235888, ENSG00000235910,
ENSG00000235911, ENSG00000235912, ENSG00000235924, ENSG00000235945, ENSG00000235967, ENSG00000235988, ENSG00000236008, ENSG00000236017, ENSG00000236021, ENSG00000236062, ENSG00000236065, ENSG00000236068, ENSG00000236073, ENSG00000236080, ENSG00000236085, ENSG00000236105, ENSG00000236118, ENSG00000236121, ENSG00000236153, ENSG00000236172, ENSG00000236200, ENSG00000236208, ENSG00000236216, ENSG00000236240, ENSG00000236255,
ENSG00000236269, ENSG00000236278, ENSG00000236307, ENSG00000236323, ENSG00000236333, ENSG00000236355, ENSG00000236394, ENSG00000236409, ENSG00000236476, ENSG00000236514, ENSG00000236519, ENSG00000236535, ENSG00000236540, ENSG00000236555, ENSG00000236591, ENSG00000236616, ENSG00000236617, ENSG00000236643, ENSG00000236677, ENSG00000236741, ENSG00000236773, ENSG00000236779, ENSG00000236790, ENSG00000236940, ENSG00000236957,
ENSG00000237004, ENSG00000237021, ENSG00000237026, ENSG00000237042, ENSG00000237092, ENSG00000237099, ENSG00000237127, ENSG00000237130, ENSG00000237138, ENSG00000237166, ENSG00000237193, ENSG00000237200, ENSG00000237268, ENSG00000237298, ENSG00000237301, ENSG00000237317, ENSG00000237329, ENSG00000237352, ENSG00000237398, ENSG00000237402, ENSG00000237415, ENSG00000237419, ENSG00000237423, ENSG00000237428, ENSG00000237438,
ENSG00000237439, ENSG00000237458, ENSG00000237517, ENSG00000237557, ENSG00000237585, ENSG00000237606, ENSG00000237637, ENSG00000237646, ENSG00000237653, ENSG00000237663, ENSG00000237685, ENSG00000237719, ENSG00000237753, ENSG00000237854, ENSG00000237863, ENSG00000237879, ENSG00000237926, ENSG00000237945, ENSG00000237964, ENSG00000237980, ENSG00000237987, ENSG00000237990, ENSG00000238045, ENSG00000238049, ENSG00000238061,
ENSG00000238123, ENSG00000238132, ENSG00000238153, ENSG00000238156, ENSG00000238166, ENSG00000238178, ENSG00000238287, ENSG00000238290, ENSG00000239207, ENSG00000239210, ENSG00000239218, ENSG00000239265, ENSG00000239405, ENSG00000239445, ENSG00000239523, ENSG00000239552, ENSG00000239569, ENSG00000239641, ENSG00000239736, ENSG00000239793, ENSG00000239899, ENSG00000239969, ENSG00000239985, ENSG00000240050, ENSG00000240063,
ENSG00000240122, ENSG00000240132, ENSG00000240180, ENSG00000240219, ENSG00000240429, ENSG00000240459, ENSG00000240790, ENSG00000240875, ENSG00000241043, ENSG00000241146, ENSG00000241318, ENSG00000241416, ENSG00000241418, ENSG00000241473, ENSG00000241656, ENSG00000241661, ENSG00000241690, ENSG00000241738, ENSG00000241754, ENSG00000241946, ENSG00000241990, ENSG00000241991, ENSG00000242073, ENSG00000242162, ENSG00000242180,
ENSG00000242195, ENSG00000242209, ENSG00000242337, ENSG00000242507, ENSG00000242520, ENSG00000242537, ENSG00000242552, ENSG00000242598, ENSG00000242640, ENSG00000242686, ENSG00000242736, ENSG00000242756, ENSG00000242771, ENSG00000242797, ENSG00000243024, ENSG00000243055, ENSG00000243085, ENSG00000243193, ENSG00000243440, ENSG00000243501, ENSG00000243621, ENSG00000243730, ENSG00000243744, ENSG00000243766, ENSG00000243810,
ENSG00000243925, ENSG00000244036, ENSG00000244061, ENSG00000244062, ENSG00000244076, ENSG00000244153, ENSG00000244239, ENSG00000244245, ENSG00000244300, ENSG00000244301, ENSG00000244361, ENSG00000244422, ENSG00000244490, ENSG00000244513, ENSG00000244556, ENSG00000244619, ENSG00000244668, ENSG00000244879, ENSG00000245059, ENSG00000245156, ENSG00000245261, ENSG00000245281, ENSG00000245322, ENSG00000245330, ENSG00000245468,
ENSG00000245526, ENSG00000245552, ENSG00000245694, ENSG00000245750, ENSG00000245904, ENSG00000245910, ENSG00000245958, ENSG00000246095, ENSG00000246100, ENSG00000246250, ENSG00000246263, ENSG00000246323, ENSG00000246334, ENSG00000246560, ENSG00000246575, ENSG00000246889, ENSG00000246982, ENSG00000247049, ENSG00000247317, ENSG00000247324, ENSG00000247570, ENSG00000247699, ENSG00000247735, ENSG00000248050, ENSG00000248101,
ENSG00000248118, ENSG00000248121, ENSG00000248122, ENSG00000248127, ENSG00000248202, ENSG00000248216, ENSG00000248222, ENSG00000248235, ENSG00000248236, ENSG00000248275, ENSG00000248334, ENSG00000248340, ENSG00000248457, ENSG00000248528, ENSG00000248587, ENSG00000248591, ENSG00000248651, ENSG00000248668, ENSG00000248702, ENSG00000248780, ENSG00000248821, ENSG00000248930, ENSG00000248955, ENSG00000248986, ENSG00000248993,
ENSG00000249069, ENSG00000249085, ENSG00000249112, ENSG00000249141, ENSG00000249149, ENSG00000249207, ENSG00000249209, ENSG00000249212, ENSG00000249240, ENSG00000249249, ENSG00000249278, ENSG00000249293, ENSG00000249301, ENSG00000249316, ENSG00000249319, ENSG00000249345, ENSG00000249352, ENSG00000249406, ENSG00000249410, ENSG00000249412, ENSG00000249418, ENSG00000249421, ENSG00000249494, ENSG00000249516, ENSG00000249572,
ENSG00000249650, ENSG00000249669, ENSG00000249673, ENSG00000249679, ENSG00000249740, ENSG00000249773, ENSG00000249779, ENSG00000249786, ENSG00000249829, ENSG00000249834, ENSG00000249876, ENSG00000249898, ENSG00000249965, ENSG00000249996, ENSG00000250159, ENSG00000250182, ENSG00000250222, ENSG00000250238, ENSG00000250244, ENSG00000250247, ENSG00000250264, ENSG00000250299, ENSG00000250319, ENSG00000250329, ENSG00000250341,
ENSG00000250344, ENSG00000250354, ENSG00000250377, ENSG00000250417, ENSG00000250474, ENSG00000250507, ENSG00000250522, ENSG00000250546, ENSG00000250562, ENSG00000250564, ENSG00000250573, ENSG00000250600, ENSG00000250613, ENSG00000250634, ENSG00000250646, ENSG00000250654, ENSG00000250662, ENSG00000250666, ENSG00000250705, ENSG00000250711, ENSG00000250716, ENSG00000250762, ENSG00000250816, ENSG00000250847, ENSG00000250853,
ENSG00000250900, ENSG00000250910, ENSG00000250938, ENSG00000251112, ENSG00000251131, ENSG00000251151, ENSG00000251161, ENSG00000251164, ENSG00000251184, ENSG00000251296, ENSG00000251301, ENSG00000251333, ENSG00000251342, ENSG00000251348, ENSG00000251366, ENSG00000251396, ENSG00000251435, ENSG00000251437, ENSG00000251440, ENSG00000251445, ENSG00000251450, ENSG00000251461, ENSG00000251482, ENSG00000251508, ENSG00000251518,
ENSG00000251537, ENSG00000251569, ENSG00000251604, ENSG00000251623, ENSG00000251680, ENSG00000252190, ENSG00000252211, ENSG00000252409, ENSG00000252787, ENSG00000252850, ENSG00000253100, ENSG00000253120, ENSG00000253126, ENSG00000253133, ENSG00000253227, ENSG00000253234, ENSG00000253242, ENSG00000253266, ENSG00000253269, ENSG00000253290, ENSG00000253320, ENSG00000253338, ENSG00000253348, ENSG00000253390, ENSG00000253395,
ENSG00000253410, ENSG00000253460, ENSG00000253535, ENSG00000253549, ENSG00000253552, ENSG00000253553, ENSG00000253582, ENSG00000253603, ENSG00000253633, ENSG00000253639, ENSG00000253695, ENSG00000253698, ENSG00000253720, ENSG00000253771, ENSG00000253794, ENSG00000253798, ENSG00000253819, ENSG00000253823, ENSG00000253841, ENSG00000253853, ENSG00000253865, ENSG00000253917, ENSG00000253963, ENSG00000253966, ENSG00000253978,
ENSG00000254002, ENSG00000254010, ENSG00000254014, ENSG00000254066, ENSG00000254067, ENSG00000254111, ENSG00000254114, ENSG00000254198, ENSG00000254233, ENSG00000254265, ENSG00000254271, ENSG00000254272, ENSG00000254275, ENSG00000254286, ENSG00000254344, ENSG00000254348, ENSG00000254363, ENSG00000254380, ENSG00000254427, ENSG00000254481, ENSG00000254483, ENSG00000254536, ENSG00000254537, ENSG00000254554, ENSG00000254610,
ENSG00000254618, ENSG00000254635, ENSG00000254678, ENSG00000254680, ENSG00000254692, ENSG00000254725, ENSG00000254727, ENSG00000254732, ENSG00000254733, ENSG00000254755, ENSG00000254779, ENSG00000254780, ENSG00000254854, ENSG00000254860, ENSG00000254884, ENSG00000254906, ENSG00000254973, ENSG00000254979, ENSG00000255007, ENSG00000255010, ENSG00000255045, ENSG00000255054, ENSG00000255104, ENSG00000255121, ENSG00000255136,
ENSG00000255139, ENSG00000255141, ENSG00000255144, ENSG00000255145, ENSG00000255169, ENSG00000255198, ENSG00000255234, ENSG00000255236, ENSG00000255254, ENSG00000255267, ENSG00000255280, ENSG00000255292, ENSG00000255309, ENSG00000255330, ENSG00000255339, ENSG00000255354, ENSG00000255356, ENSG00000255439, ENSG00000255507, ENSG00000255508, ENSG00000255513, ENSG00000255517, ENSG00000255533, ENSG00000255552, ENSG00000255568,
ENSG00000255575, ENSG00000255663, ENSG00000255672, ENSG00000255700, ENSG00000255730, ENSG00000255734, ENSG00000255835, ENSG00000255872, ENSG00000255921, ENSG00000255933, ENSG00000255992, ENSG00000256030, ENSG00000256035, ENSG00000256077, ENSG00000256083, ENSG00000256098, ENSG00000256100, ENSG00000256151, ENSG00000256155, ENSG00000256164, ENSG00000256176, ENSG00000256196, ENSG00000256276, ENSG00000256292, ENSG00000256346,
ENSG00000256393, ENSG00000256407, ENSG00000256464, ENSG00000256500, ENSG00000256514, ENSG00000256591, ENSG00000256594, ENSG00000256632, ENSG00000256646, ENSG00000256667, ENSG00000256673, ENSG00000256708, ENSG00000256717, ENSG00000256725, ENSG00000256748, ENSG00000256763, ENSG00000256804, ENSG00000256825, ENSG00000256837, ENSG00000256847, ENSG00000256861, ENSG00000256879, ENSG00000256943, ENSG00000256948, ENSG00000256950,
ENSG00000256966, ENSG00000256986, ENSG00000257052, ENSG00000257060, ENSG00000257097, ENSG00000257126, ENSG00000257129, ENSG00000257135, ENSG00000257155, ENSG00000257252, ENSG00000257289, ENSG00000257303, ENSG00000257319, ENSG00000257327, ENSG00000257341, ENSG00000257355, ENSG00000257390, ENSG00000257488, ENSG00000257523, ENSG00000257539, ENSG00000257570, ENSG00000257580, ENSG00000257668, ENSG00000257680, ENSG00000257681,
ENSG00000257718, ENSG00000257767, ENSG00000257800, ENSG00000257808, ENSG00000257818, ENSG00000257835, ENSG00000257847, ENSG00000257921, ENSG00000257953, ENSG00000257954, ENSG00000258010, ENSG00000258017, ENSG00000258033, ENSG00000258082, ENSG00000258086, ENSG00000258101, ENSG00000258120, ENSG00000258142, ENSG00000258168, ENSG00000258173, ENSG00000258230, ENSG00000258251, ENSG00000258256, ENSG00000258285, ENSG00000258304,
ENSG00000258311, ENSG00000258325, ENSG00000258336, ENSG00000258373, ENSG00000258384, ENSG00000258404, ENSG00000258446, ENSG00000258457, ENSG00000258462, ENSG00000258465, ENSG00000258474, ENSG00000258477, ENSG00000258485, ENSG00000258507, ENSG00000258539, ENSG00000258568, ENSG00000258569, ENSG00000258570, ENSG00000258633, ENSG00000258638, ENSG00000258653, ENSG00000258655, ENSG00000258658, ENSG00000258665, ENSG00000258666,
ENSG00000258668, ENSG00000258679, ENSG00000258691, ENSG00000258704, ENSG00000258711, ENSG00000258741, ENSG00000258769, ENSG00000258777, ENSG00000258790, ENSG00000258881, ENSG00000258957, ENSG00000258973, ENSG00000258982, ENSG00000258999, ENSG00000259022, ENSG00000259054, ENSG00000259060, ENSG00000259066, ENSG00000259080, ENSG00000259115, ENSG00000259130, ENSG00000259132, ENSG00000259161, ENSG00000259164, ENSG00000259167,
ENSG00000259171, ENSG00000259227, ENSG00000259235, ENSG00000259242, ENSG00000259285, ENSG00000259319, ENSG00000259347, ENSG00000259349, ENSG00000259353, ENSG00000259372, ENSG00000259404, ENSG00000259409, ENSG00000259467, ENSG00000259475, ENSG00000259498, ENSG00000259522, ENSG00000259545, ENSG00000259572, ENSG00000259573, ENSG00000259577, ENSG00000259580, ENSG00000259589, ENSG00000259595, ENSG00000259609, ENSG00000259657,
ENSG00000259661, ENSG00000259669, ENSG00000259675, ENSG00000259678, ENSG00000259685, ENSG00000259687, ENSG00000259691, ENSG00000259712, ENSG00000259720, ENSG00000259755, ENSG00000259784, ENSG00000259788, ENSG00000259799, ENSG00000259821, ENSG00000259826, ENSG00000259827, ENSG00000259863, ENSG00000259867, ENSG00000259943, ENSG00000259971, ENSG00000259992, ENSG00000260000, ENSG00000260007, ENSG00000260018, ENSG00000260081,
ENSG00000260093, ENSG00000260101, ENSG00000260148, ENSG00000260156, ENSG00000260159, ENSG00000260170, ENSG00000260173, ENSG00000260209, ENSG00000260213, ENSG00000260233, ENSG00000260249, ENSG00000260274, ENSG00000260281, ENSG00000260282, ENSG00000260285, ENSG00000260338, ENSG00000260342, ENSG00000260347, ENSG00000260352, ENSG00000260357, ENSG00000260404, ENSG00000260410, ENSG00000260411, ENSG00000260430, ENSG00000260443,
ENSG00000260450, ENSG00000260455, ENSG00000260469, ENSG00000260475, ENSG00000260493, ENSG00000260498, ENSG00000260519, ENSG00000260521, ENSG00000260526, ENSG00000260549, ENSG00000260565, ENSG00000260571, ENSG00000260572, ENSG00000260608, ENSG00000260624, ENSG00000260657, ENSG00000260682, ENSG00000260702, ENSG00000260729, ENSG00000260735, ENSG00000260742, ENSG00000260766, ENSG00000260778, ENSG00000260782, ENSG00000260803,
ENSG00000260837, ENSG00000260851, ENSG00000260865, ENSG00000260870, ENSG00000260909, ENSG00000260924, ENSG00000260927, ENSG00000261002, ENSG00000261029, ENSG00000261056, ENSG00000261067, ENSG00000261071, ENSG00000261072, ENSG00000261190, ENSG00000261226, ENSG00000261227, ENSG00000261239, ENSG00000261242, ENSG00000261420, ENSG00000261423, ENSG00000261427, ENSG00000261431, ENSG00000261439, ENSG00000261471, ENSG00000261485,
ENSG00000261487, ENSG00000261514, ENSG00000261548, ENSG00000261575, ENSG00000261606, ENSG00000261614, ENSG00000261717, ENSG00000261779, ENSG00000261832, ENSG00000261884, ENSG00000261886, ENSG00000262048, ENSG00000262099, ENSG00000262262, ENSG00000262271, ENSG00000262304, ENSG00000262481, ENSG00000262495, ENSG00000262539, ENSG00000262583, ENSG00000262660, ENSG00000262703, ENSG00000262810, ENSG00000262879, ENSG00000262880,
ENSG00000263017, ENSG00000263020, ENSG00000263063, ENSG00000263312, ENSG00000263453, ENSG00000263585, ENSG00000263627, ENSG00000263709, ENSG00000263809, ENSG00000263873, ENSG00000263884, ENSG00000263917, ENSG00000263963, ENSG00000264066, ENSG00000264148, ENSG00000264150, ENSG00000264189, ENSG00000264300, ENSG00000264435, ENSG00000264527, ENSG00000264538, ENSG00000264668, ENSG00000264834, ENSG00000264920, ENSG00000265008,
ENSG00000265028, ENSG00000265060, ENSG00000265136, ENSG00000265179, ENSG00000265257, ENSG00000265313, ENSG00000265316, ENSG00000265342, ENSG00000265451, ENSG00000265460, ENSG00000265815, ENSG00000265818, ENSG00000266036, ENSG00000266101, ENSG00000266149, ENSG00000266202, ENSG00000266302, ENSG00000266441, ENSG00000266445, ENSG00000266448, ENSG00000266575, ENSG00000266707, ENSG00000266794, ENSG00000266865, ENSG00000266885,
ENSG00000266891, ENSG00000266904, ENSG00000266910, ENSG00000266913, ENSG00000266933, ENSG00000266950, ENSG00000266953, ENSG00000266955, ENSG00000266969, ENSG00000266978, ENSG00000266989, ENSG00000267001, ENSG00000267005, ENSG00000267036, ENSG00000267047, ENSG00000267059, ENSG00000267101, ENSG00000267110, ENSG00000267147, ENSG00000267149, ENSG00000267168, ENSG00000267173, ENSG00000267179, ENSG00000267203, ENSG00000267228,
ENSG00000267239, ENSG00000267261, ENSG00000267268, ENSG00000267280, ENSG00000267287, ENSG00000267321, ENSG00000267334, ENSG00000267335, ENSG00000267346, ENSG00000267359, ENSG00000267360, ENSG00000267389, ENSG00000267395, ENSG00000267404, ENSG00000267416, ENSG00000267417, ENSG00000267422, ENSG00000267456, ENSG00000267475, ENSG00000267477, ENSG00000267518, ENSG00000267532, ENSG00000267550, ENSG00000267552, ENSG00000267592,
ENSG00000267618, ENSG00000267640, ENSG00000267642, ENSG00000267648, ENSG00000267658, ENSG00000267676, ENSG00000267692, ENSG00000267699, ENSG00000267706, ENSG00000267737, ENSG00000267750, ENSG00000267767, ENSG00000267768, ENSG00000267779, ENSG00000267797, ENSG00000267799, ENSG00000267852, ENSG00000267858, ENSG00000267881, ENSG00000267895, ENSG00000267952, ENSG00000267980, ENSG00000267986, ENSG00000268061, ENSG00000268070,
ENSG00000268107, ENSG00000268222, ENSG00000268230, ENSG00000268564, ENSG00000268581, ENSG00000268589, ENSG00000268595, ENSG00000268714, ENSG00000268723, ENSG00000268744, ENSG00000268750, ENSG00000268784, ENSG00000268858, ENSG00000268870, ENSG00000269038, ENSG00000269054, ENSG00000269069, ENSG00000269095, ENSG00000269107, ENSG00000269139, ENSG00000269151, ENSG00000269172, ENSG00000269181, ENSG00000269242, ENSG00000269352,
ENSG00000269354, ENSG00000269388, ENSG00000269403, ENSG00000269469, ENSG00000269473, ENSG00000269516, ENSG00000269533, ENSG00000269580, ENSG00000269590, ENSG00000269646, ENSG00000269737, ENSG00000269749, ENSG00000269921, ENSG00000269954, ENSG00000269961, ENSG00000270024, ENSG00000270136, ENSG00000270160, ENSG00000270280, ENSG00000270281, ENSG00000270299, ENSG00000270313, ENSG00000270316, ENSG00000270322, ENSG00000270330,
ENSG00000270335, ENSG00000270336, ENSG00000270344, ENSG00000270352, ENSG00000270412, ENSG00000270419, ENSG00000270427, ENSG00000270435, ENSG00000270443, ENSG00000270469, ENSG00000270500, ENSG00000270562, ENSG00000270578, ENSG00000270593, ENSG00000270604, ENSG00000270666, ENSG00000270673, ENSG00000270711, ENSG00000270726, ENSG00000270748, ENSG00000270761, ENSG00000270764, ENSG00000270775, ENSG00000270790, ENSG00000270842,
ENSG00000270849, ENSG00000270874, ENSG00000270876, ENSG00000270892, ENSG00000270897, ENSG00000270917, ENSG00000270926, ENSG00000270927, ENSG00000270975, ENSG00000270980, ENSG00000270982, ENSG00000270987, ENSG00000270997, ENSG00000271028, ENSG00000271040, ENSG00000271049, ENSG00000271099, ENSG00000271163, ENSG00000271214, ENSG00000271230, ENSG00000271235, ENSG00000271253, ENSG00000271275, ENSG00000271277, ENSG00000271290,
ENSG00000271307, ENSG00000271318, ENSG00000271343, ENSG00000271361, ENSG00000271362, ENSG00000271380, ENSG00000271414, ENSG00000271418, ENSG00000271443, ENSG00000271474, ENSG00000271482, ENSG00000271525, ENSG00000271547, ENSG00000271576, ENSG00000271621, ENSG00000271631, ENSG00000271664, ENSG00000271666, ENSG00000271707, ENSG00000271711, ENSG00000271741, ENSG00000271749, ENSG00000271784, ENSG00000271853, ENSG00000271857,
ENSG00000271888, ENSG00000271889, ENSG00000271938, ENSG00000271949, ENSG00000271991, ENSG00000272053, ENSG00000272068, ENSG00000272081, ENSG00000272086, ENSG00000272104, ENSG00000272145, ENSG00000272146, ENSG00000272192, ENSG00000272205, ENSG00000272274, ENSG00000272277, ENSG00000272282, ENSG00000272297, ENSG00000272384, ENSG00000272410, ENSG00000272431, ENSG00000272438, ENSG00000272476, ENSG00000272502, ENSG00000272523,
ENSG00000272524, ENSG00000272525, ENSG00000272556, ENSG00000272562, ENSG00000272617, ENSG00000272645, ENSG00000272662, ENSG00000272663, ENSG00000272677, ENSG00000272692, ENSG00000272693, ENSG00000272721, ENSG00000272741, ENSG00000272752, ENSG00000272762, ENSG00000272772, ENSG00000272822, ENSG00000272853, ENSG00000272869, ENSG00000272884, ENSG00000272888, ENSG00000272894, ENSG00000272896, ENSG00000272897, ENSG00000272916

Factor: ZNF263 (zinc finger protein 263)
